microRNA set: cardiac endothelial to mesenchymal transition (GO:0140074)
Species: Mus musculus
Database: miEAA, GO Annotations indirect mature

microRNAs (3):
- mmu-miR-301b-3p
- mmu-miR-17-5p
- mmu-miR-181a-5p
